Organism: Sus scrofa
Source: Gene Ontology annotations
Aspect: biological process
Evidence codes: IBA biological aspect of ancestor; IEA electronic annotation

Genes annotated directly (1):
- ASAP3 (ArfGAP with SH3 domain, ankyrin repeat and PH domain 3): involved in, IBA; IEA

Genes annotated directly: involved in, IEA (5):
- WAS (WASP actin nucleation promoting factor)
- ACTG1 (actin gamma 1)
- CDC42 (cell division cycle 42)
- TSC1 (TSC complex subunit 1)
- FHOD1 (formin homology 2 domain containing 1)

Further genes annotated to more specific terms (41):
- A0A287AXW5
- ABL1 (ABL proto-oncogene 1, non-receptor tyrosine kinase)
- ARAP1 (ArfGAP with RhoGAP domain, ankyrin repeat and PH domain 1)
- ARHGAP28 (Rho GTPase activating protein 28)
- ARHGEF10 (Rho guanine nucleotide exchange factor 10)
- ARHGEF10L (Rho guanine nucleotide exchange factor 10 like)
- ARHGEF18 (Rho/Rac guanine nucleotide exchange factor 18)
- BAG4 (BAG cochaperone 4)
- CARMIL1 (capping protein regulator and myosin 1 linker 1)
- CCDC88A (coiled-coil domain containing 88A)
- CCN2 (cellular communication network factor 2)
- CGNL1 (cingulin like 1)
- DLC1 (DLC1 Rho GTPase activating protein)
- EPHA1 (EPH receptor A1)
- EVL (Enah/Vasp-like)
- F11R (F11 receptor)
- FERMT2 (FERM domain containing kindlin 2)
- GPR65 (G protein-coupled receptor 65)
- LIMCH1 (LIM and calponin homology domains 1)
- LIMK1 (LIM domain kinase 1)
- LOC102159063 (profilin-2-like)
- NF2 (NF2, moesin-ezrin-radixin like (MERLIN) tumor suppressor)
- NRP1 (neuropilin 1)
- PAK2 (p21 (RAC1) activated kinase 2)
- PFN1 (profilin 1)
- PFN2 (profilin 2)
- PHLDB2 (pleckstrin homology like domain family B member 2)
- PIK3R1 (phosphoinositide-3-kinase regulatory subunit 1)
- PPM1E (protein phosphatase, Mg2+/Mn2+ dependent 1E)
- PPM1F (protein phosphatase, Mg2+/Mn2+ dependent 1F)
- RAPGEF3 (Rap guanine nucleotide exchange factor 3)
- RGCC (regulator of cell cycle)
- RHOA (ras homolog family member A)
- RHPN1 (rhophilin Rho GTPase binding protein 1)
- RHPN2 (rhophilin Rho GTPase binding protein 2)
- SORBS3 (sorbin and SH3 domain containing 3)
- TACSTD2 (tumor associated calcium signal transducer 2)
- TESK1 (testis associated actin remodelling kinase 1)
- TGFB3 (transforming growth factor beta 3)
- TGFBR1 (transforming growth factor beta receptor 1)
- WASF2 (WASP family member 2)

GO term: regulation of stress fiber assembly
Any process that modulates the frequency, rate or extent of the assembly of a stress fiber, a bundle of microfilaments and other proteins found in fibroblasts.
Identifier: GO:0051492
Synonyms: regulation of stress fibre formation
Parent terms: is a regulation of actin filament bundle assembly; is a regulation of actomyosin structure organization
Regulates: regulates stress fiber assembly
Child terms with annotated genes: positive regulation of stress fiber assembly (30); negative regulation of stress fiber assembly (14)
